G-protein beta-subunit binding
Homo sapiens, Gene Ontology annotations

Binding to a G-protein beta subunit.

Identifier: GO:0031681
Synonyms: G-beta protein subunit binding
Parent terms: is a protein binding
Aspect: molecular function
Evidence codes: IBA biological aspect of ancestor; IDA direct assay; IEA electronic annotation; IPI physical interaction; ISS sequence or structural similarity

Genes annotated directly (11):
- F2R (coagulation factor II thrombin receptor): enables, ISS; IEA
- OPRM1 (opioid receptor mu 1): enables, IBA
- RGS7 (regulator of G protein signaling 7): enables, IPI with GNB5 PMID:19376773
- PLCB3 (phospholipase C beta 3): enables, IDA PMID:37172014
- RGS11 (regulator of G protein signaling 11): enables, IPI with GNB5 PMID:12606627
- CCT5 (chaperonin containing TCP1 subunit 5): enables, IPI with GNB5 PMID:19376773
- GNG13 (G protein subunit gamma 13): enables, IPI with GNB5 PMID:12606627; IEA; IBA
- GNG2 (G protein subunit gamma 2): enables, IPI with GNB5 PMID:12606627; IEA
- RASD1 (ras related dexamethasone induced 1): enables, IBA
- F2RL1 (F2R like trypsin receptor 1): enables, ISS; IEA
- RASD2 (RASD family member 2): enables, IPI with GNB3 PMID:19255495; IPI with GNB1 PMID:19255495; IPI with GNB2 PMID:19255495; IBA

Genes annotated directly: enables, IEA (13):
GNG10, GNG11, GNG12, GNG14, GNG3, GNG4, GNG5, GNG5B, GNG7, GNG8, GNGT1, GNGT2, GRIA1
